Mesenchymal Stem cell:Periodontal Ligament
Homo sapiens, Enrichr library CellMarker Augmented 2021

Set type: marker genes of a cell type
Resource: http://biocc.hrbmu.edu.cn/CellMarker/

Genes (9):
- CD34 (CD34 molecule)
- CD44 (CD44 molecule (IN blood group))
- ENG (endoglin)
- ITGAV (integrin subunit alpha V)
- MCAM (melanoma cell adhesion molecule)
- NGFR (nerve growth factor receptor)
- PDGFRA (platelet derived growth factor receptor alpha)
- PTPRC (protein tyrosine phosphatase receptor type C)
- THY1 (Thy-1 cell surface antigen)
